Organism: Xenopus laevis
Source: Alliance of Genome Resources disease annotations
Evidence codes: IEA electronic annotation

Associated genes (13):
- bhmt.L (betaine--homocysteine S-methyltransferase L homeolog): implicated via orthology, IEA based on BHMT (Hsa)
- dab2ip.L (DAB2 interacting protein L homeolog): implicated via orthology, IEA based on DAB2IP (Hsa)
- dab2ip.S (DAB2 interacting protein S homeolog): implicated via orthology, IEA based on DAB2IP (Hsa)
- f13a1.L (coagulation factor XIII, A1 polypeptide L homeolog): implicated via orthology, IEA based on F13A1 (Hsa)
- f13a1.S (coagulation factor XIII, A1 polypeptide S homeolog): implicated via orthology, IEA based on F13A1 (Hsa)
- f2.L (coagulation factor II, thrombin L homeolog): implicated via orthology, IEA based on F2 (Hsa)
- f2.S (coagulation factor II, thrombin S homeolog): implicated via orthology, IEA based on F2 (Hsa)
- f5.L (coagulation factor V (proaccelerin, labile factor) L homeolog): implicated via orthology, IEA based on F5 (Hsa)
- fto.L (FTO alpha-ketoglutarate dependent dioxygenase L homeolog): implicated via orthology, IEA based on FTO (Hsa)
- nppb.L (natriuretic peptide B L homeolog): marker via orthology, IEA based on NPPB (Hsa)
- nppb.S (natriuretic peptide B S homeolog): marker via orthology, IEA based on NPPB (Hsa)
- proc.L (protein C, inactivator of coagulation factors Va and VIIIa L homeolog): marker via orthology, IEA based on PROC (Hsa)
- proc.S (protein C, inactivator of coagulation factors Va and VIIIa S homeolog): marker via orthology, IEA based on PROC (Hsa)

Further genes annotated to more specific terms (1):
smarcal1.L

Disease: pulmonary embolism
An artery disease characterized by a blockage of the main artery of the lung or one of its branches by a substance that has travelled from elsewhere in the body, e.g. a blood clot.
Identifier: DOID:9477
Synonyms: pulmonary artery embolism; pulmonary embolisms; pulmonary embolus; pulmonary thromboembolism; pulmonary thromboembolisms
Parent terms: is a pulmonary artery disease; is a Embolism
Child terms with annotated genes: Schimke immuno-osseous dysplasia (1)
